MINK1
Homo sapiens, Harmonizome dataset Pathway Commons Protein-Protein Interactions

misshapen-like kinase 1. This gene encodes a serine/threonine kinase belonging to the germinal center kinase (GCK) family. The protein is structurally similar to the kinases that are related to NIK and may belong to a distinct subfamily of NIK-related kinases within the GCK family. Studies of the mouse homolog indicate an up-regulation of expression in the course of postnatal mouse cerebral development and activation of the cJun N-terminal kinase (JNK) and the p38 pathways. Alternative splicing occurs at this locus and four transcript variants encoding distinct isoforms have been identified. [provided by RefSeq, Jul 2008] (NCBI Entrez Gene Database, 50488)

Link: http://www.ncbi.nlm.nih.gov/gene/50488
Set type: interacting protein
Association: protein-protein associations from low-throughput or high-throughput protein-protein interaction data
Measurement: association by data aggregation

Genes (22):
CASKIN1, PKP4, CALM1, SPTBN2, RAP2A, NEFM, KIFAP3, MAP3K5, HSP90AA1, YWHAB, ABI1, YWHAZ, TUBA1B, CHEK1, MAP1B, HSP90AB1, NCK1, TXN, NRF1, NEDD4L, ACTA2, UBC
